GO term: negative regulation of endoplasmic reticulum stress-induced intrinsic apoptotic signaling pathway
Species: Bos taurus
Database: Gene Ontology annotations
Description: Any process that stops, prevents or reduces the frequency, rate or extent of an endoplasmic reticulum stress-induced intrinsic apoptotic signaling pathway.
Identifier: GO:1902236
Synonyms: down regulation of apoptosis in response to ER stress; down regulation of apoptosis triggered by ER stress; down regulation of endoplasmic reticulum stress-induced apoptosis; down regulation of ER stress-induced apoptosis; down regulation of intrinsic apoptotic signaling pathway in response to endoplasmic reticulum stress; down regulation of intrinsic apoptotic signaling pathway induced by endoplasmic reticulum stress
Parent terms: is a regulation of endoplasmic reticulum stress-induced intrinsic apoptotic signaling pathway; is a negative regulation of response to endoplasmic reticulum stress; is a negative regulation of intrinsic apoptotic signaling pathway
Regulates: negatively regulates intrinsic apoptotic signaling pathway in response to endoplasmic reticulum stress
Aspect: biological process
Evidence codes: IEA electronic annotation

Genes annotated directly: involved in, IEA (6):
CREB3, LRRK2, SYVN1, PARK7, WFS1, PTPN1
